Organism: Mus musculus
Source: Gene Ontology annotations
Aspect: cellular component
Evidence codes: IDA direct assay; IEA electronic annotation; ISO sequence orthology; ISS sequence or structural similarity

Genes annotated directly (13):
- Pla2g5 (phospholipase A2, group V): located in, IDA PMID:16407308
- Unc93b1 (unc-93 homolog B1, TLR signaling regulator): located in, IDA PMID:18305481
- Unc13b (unc-13 homolog B): located in, IDA PMID:23197834
- Snx3 (sorting nexin 3): located in, ISS; ISO
- Syt11 (synaptotagmin XI): located in, IDA (part of bone marrow macrophage) PMID:23303671; IDA PMID:28686317
- Syt7 (synaptotagmin VII): located in, IDA PMID:16982801
- Syk (spleen tyrosine kinase): located in, IDA PMID:15845454
- Tlr7 (toll-like receptor 7): located in, IDA PMID:18305481
- Appl2 (adaptor protein, phosphotyrosine interaction, PH domain and leucine zipper containing 2): located in, IDA PMID:25568335; IEA
- Appl1 (adaptor protein, phosphotyrosine interaction, PH domain and leucine zipper containing 1): located in, IDA PMID:25568335; IEA
- Tlr9 (toll-like receptor 9): located in, IDA PMID:18305481
- Slc9a9 (solute carrier family 9 (sodium/hydrogen exchanger), member 9): located in, IDA PMID:35716776
- Rab5a (RAB5A, member RAS oncogene family): located in, IDA PMID:25568335

Further genes annotated to more specific terms (2):
- Mtmr4 (myotubularin related protein 4)
- Rab31 (RAB31, member RAS oncogene family)

GO term: early phagosome
A membrane-bounded intracellular vesicle as initially formed upon the ingestion of particulate material by phagocytosis.
Identifier: GO:0032009
Synonyms: early phagocytic vesicle
Parent terms: is a phagocytic vesicle
Child terms with annotated genes: early phagosome membrane (3)
